# sweat gland neoplasm

Organism: Homo sapiens
Source: Harmonizome dataset DISEASES Text-mining Gene-Disease Association Evidence Scores
Set type: disease
Association: gene-disease associations from automated text-mining of biomedical literature
Measurement: association by text-mining

Genes (142):
PIP CYLD KRT14 EWSR1 CLEC2A KRT7 KRT5 GFAP MAML2 KITLG KRT20 PLAG1 MFSD1 ZNF444 CRTC1 CD34 POU5F1B KRT15 CALD1 TP53 PBX1 DAND5 POU5F1 KRT8 S100A6
NFATC2 ENO2 ERBB2 S100P LYZ MFGE8 S100A2 PGR KCNIP4 MIB1 SMARCB1 CLDN10 HBA1 RND3 HBA2 ANXA11 DKK2 SGTA ESR1 FUS IVL SH3GL1 PTGER4 PCNA CD68
CENPF SYP ANXA6 YES1 DUX4L8 NR4A3 CYS1 MIRLET7C S100A11 MUC5B KRT4 DUX4L6 AZGP1 HMGA2 DCD CREB1 GPC3 PAEP MYOG CDH1 AR UBA52 NANOG PAX2 NCAM1
CD44 CHGA S100A7 MKI67 PYGB PYGL KRT16 TNC SS18 PORCN FUT4 KRT10 PYGM PLIN1 MUC2 PDPN AXIN2 E2F1 SULT2B1 AXIN1 FOXO4 NES S100A4 S100A8 ANXA2
APC WDFY2 NOTCH1 VIM FLNA PLIN2 IFNA21 PAX8 IFNA17 TGFBR1 CA9 CDX2 SLC2A1 TGFB2 TGFBR2 FLG ACP3 NHS GAPDH FGF4 GP5 DES PMEL S100B MIR145
ETV3 ACTA1 LTF PTCH1 TBX1 MUC6 TG MB MYH11 AKR1B1 MYB SDC1 H3-7 CALM3 CALM2 H3-3A H3-3B
